# P05917 Opioid proopiomelanocortin pathway

Organism: Rattus norvegicus
Source: miEAA, miRWalk Pathways mature

microRNAs (3):
rno-miR-128-3p, rno-miR-146a-5p, rno-miR-290
